GO term: positive regulation of cAMP/PKA signal transduction
Species: Drosophila melanogaster
Database: Gene Ontology annotations
Description: Any process that activates or increases the frequency, rate or extent of cAMP/PKA signal transduction.
Identifier: GO:0141163
Synonyms: positive regulation of cAMP/PKA signaling
Parent terms: is a regulation of cAMP/PKA signal transduction; is a positive regulation of intracellular signal transduction
Regulates: positively regulates cAMP/PKA signal transduction
Aspect: biological process
Evidence codes: IBA biological aspect of ancestor

Genes annotated directly (1):
- Iru (Iruka): involved in, IBA
